sensorineural hearing loss
Rattus norvegicus, Rat Genome Database disease ontology annotations

An inner ear disease that is characterized by hearing loss resulting from damage to the cochlea, auditory nerve and/or brainstem.

Identifier: DOID:10003
Synonyms: central hearing loss; cochlear hearing loss; perceptive deafness; perceptive hearing loss; perceptive hearing loss or deafness; sensorineural deafness
Parent terms: is a inner ear disease; is a Hearing Loss
Child terms with annotated genes: Usher syndrome (31); autosomal dominant nonsyndromic deafness (72); autosomal recessive nonsyndromic deafness (106); X-linked nonsyndromic deafness (9); Bart-Pumphrey syndrome (1); Bjornstad syndrome (1); Athabaskan brainstem dysgenesis syndrome (1); Brown-Vialetto-Van Laere syndrome (3); Townes-Brocks syndrome (2); autosomal dominant cerebellar ataxia, deafness and narcolepsy (1); cortical deafness (33); EAST syndrome (1); MYH-9 related disease (3); Pendred syndrome (6); Griscelli syndrome (3); hypoparathyroidism-deafness-renal disease syndrome (1); combined pituitary hormone deficiency 3 (2); autosomal recessive distal renal tubular acidosis 3 with or without sensorineural hearing loss (2); early-childhood-onset neurodegeneration with retinitis pigmentosa, sensorineural hearing loss, and demyelinating peripheral neuropathy (1); otospondylomegaepiphyseal dysplasia, autosomal recessive (2); autosomal recessive spinocerebellar ataxia 19 (1); Heimler syndrome 1 (4); split hand-foot malformation 1 with sensorineural hearing loss (1); ocular albinism with sensorineural deafness (1); thiamine-responsive megaloblastic anemia syndrome (1); Donnai-Barrow syndrome (1); Bartter disease type 4A (1); Bartter disease type 4b (3); Charcot-Marie-Tooth disease type 1E (2); Charcot-Marie-Tooth disease type 2J (1); Charcot-Marie-Tooth disease X-linked recessive 4 (1); dilated cardiomyopathy 1J (1); Wolfram syndrome 2 (1); uveal coloboma-cleft lip and palate-intellectual disability (1); histiocytosis-lymphadenopathy plus syndrome (1); craniofacial-deafness-hand syndrome (1); Vohwinkel syndrome (1); dominant optic atrophy plus syndrome (1); palmoplantar keratoderma-deafness syndrome (2); Marshall syndrome (1); corneal dystrophy-perceptive deafness syndrome (1); DOORS syndrome (4); high myopia-sensorineural deafness syndrome (1); Ayme-Gripp syndrome (1); aminoglycoside-induced deafness (1); autosomal-mitochondrial sensorineural deafness (1); spondyloepiphyseal dysplasia, sensorineural hearing loss, intellectual developmental disorder, and Leber congenital amaurosis (1); Johanson-Blizzard syndrome (1); De Hauwere syndrome (2); Keratoderma-Ichthyosis-Deafness Syndrome, Autosomal Recessive (1); Chudley-Mccullough syndrome (2); Presbycusis (20); Distal Renal Tubular Acidosis 2 with Progressive Nerve Deafness (1); Cutis Verticis Gyrata, Retinitis Pigmentosa, and Sensorineural Deafness (1); Deafness-Infertility Syndrome (2); Hearing Loss, Noise-Induced (56); Perrault Syndrome 1 (7); Familial Visceral Neuropathy 2, Autosomal Recessive (1); Sudden Hearing Loss (17); Hittner Hirsch Kreh Syndrome (3)
Evidence codes: IAGP association of genotype and phenotype; IEP expression pattern; ISO sequence orthology; ISS sequence or structural similarity

Genes annotated directly (269):
- Abcc6: ISO from ClinVar PMID:11536079
- Acox1: ISO from ClinVar PMID:25741868
- Actb: ISO from ClinVar PMID:12325076; ISO from CTD PMID:16685646
- Actg1: ISO from ClinVar PMID:13680526
- Afg2a (AAA ATPase AFG2A): ISO from ClinVar PMID:25741868
- Aldh18a1: ISO from ClinVar PMID:28492532
- Alg1: ISO from ClinVar PMID:17576681
- Alms1: ISO from ClinVar PMID:28492532
- Ankrd11: ISO from ClinVar PMID:25741868
- Apc: ISO from ClinVar PMID:28492532
- Apoe: susceptibility, ISO PMID:17454231
- Arid1b: ISO from ClinVar PMID:17576681
- Asah1: ISO from ClinVar PMID:24164096
- Atoh1: ISO from ClinVar PMID:25741868
- Atp13a2 (ATPase cation transporting 13A2): ISO from ClinVar PMID:25741868
- Atp1a1: IEP PMID:23827367
- Atp1a3: ISO from ClinVar PMID:24468074
- Atp1b1: IEP PMID:23827367
- Atp2b2: ISO from ClinVar PMID:25741868
- Atp6v0a4: ISO from ClinVar PMID:25741868
- Atp7b: ISO from ClinVar PMID:10453196
- Atp8a2: ISO from ClinVar PMID:28492532
- Atrx: ISO from ClinVar PMID:23352163
- Bard1: ISO from ClinVar PMID:25741868
- Bcap31: ISO from ClinVar; ISO PMID:24011989
- Bdnf: ISO PMID:20598895
- Braf: ISO from ClinVar PMID:17704260
- Brca2: ISO from ClinVar PMID:21218378
- Brf1: ISO from ClinVar PMID:25741868
- Brip1: ISO from ClinVar PMID:16280053
- Bsnd: ISO PMID:11687798
- Cacna1d (calcium voltage-gated channel subunit alpha1 D): ISO from ClinVar PMID:26680202
- Capn5: ISO from ClinVar PMID:28492532
- Carmil1: ISO from ClinVar PMID:25741868
- Cask: ISO from ClinVar PMID:18414213
- Cat (catalase): IEP PMID:15109710
- Cbs: ISO from ClinVar PMID:10363126
- Cd19: ISO from ClinVar PMID:25741868
- Cdc14a: ISO from ClinVar PMID:25741868
- Cdh23 (cadherin-related 23): ISO from ClinVar PMID:11138009
- Cftr: ISO from ClinVar PMID:10376575
- Chd7: ISO from ClinVar PMID:16400610
- Chrnb2: ISO from ClinVar PMID:26467025
- Cib2: ISO from ClinVar PMID:25741868
- Clcnka: ISO PMID:15044642
- Cln8: ISO from ClinVar PMID:28492532
- Clpp: ISO from ClinVar PMID:25741868
- Cnot3 (CCR4-NOT transcription complex, subunit 3): ISO from ClinVar PMID:25741868
- Cntnap1: ISO from ClinVar PMID:25741868
- Col11a1: ISO from ClinVar PMID:25741868
- Col11a2: ISO from CTD PMID:16637051; ISO from ClinVar PMID:25741868
- Col12a1: ISO from ClinVar PMID:25741868
- Col1a2: ISO from ClinVar PMID:16786509
- Col2a1: ISO from CTD PMID:16189708; ISO from ClinVar PMID:25741868
- Col4a3: ISO from ClinVar PMID:25741868
- Col4a4 (collagen type IV alpha 4 chain): ISO from ClinVar PMID:25741868
- Col4a5: ISO from ClinVar PMID:17576681
- Col5a1: ISO from ClinVar PMID:19344236
- Col9a1: ISO from CTD PMID:16909383; ISO from ClinVar PMID:25741868
- Col9a3: ISO from ClinVar PMID:25741868
- Cox18: ISO from ClinVar PMID:25741868
- Cpt2: ISO from ClinVar PMID:10090476
- Crebbp: ISO from ClinVar PMID:25741868
- Ctcf: ISO from ClinVar PMID:25741868
- Ctsc: ISO from ClinVar PMID:28492532
- Ddx3x: ISO from ClinVar PMID:25741868
- Diaph1: ISO from ClinVar PMID:28492532 | susceptibility, ISO PMID:9360932
- Dpt: ISO from ClinVar PMID:27876815
- Echs1: ISO from ClinVar PMID:25741868
- Edn3: ISO from ClinVar PMID:25741868
- Ednrb: IAGP PMID:21915282
- Ednrb<sl>: IAGP PMID:21915282
- Efl1: ISO from ClinVar PMID:25741868
- Emc1 (ER membrane protein complex subunit 1): ISO from ClinVar PMID:25741868
- Ep300: ISO from ClinVar PMID:25741868
- Eps8: ISO from ClinVar PMID:25741868
- Ercc4: ISO from ClinVar PMID:20221251
- Ercc6: ISO from ClinVar PMID:25741868; ISO PMID:25762674
- Ercc8: ISO PMID:25762674
- Espn: ISO from ClinVar PMID:25741868
- Eya4: ISO PMID:15735644
- F2: ISO PMID:17334320; ISO PMID:18636032
- F5: ISO PMID:16015153; ISO PMID:17334320
- Fadd: ISO from CTD PMID:17656375
- Fga: ISO from ClinVar PMID:25741868
- Fgf3: ISO from CTD PMID:17656375; ISO from ClinVar PMID:25432227
- Fgfr2: ISO from ClinVar PMID:25741868
- Fgfr3: ISO from ClinVar PMID:10053006
- Flna: ISO from ClinVar PMID:25741868
- Foxi1: ISO from ClinVar PMID:25741868
- Gabra1: ISO from ClinVar PMID:28492532
- Gata3: ISO PMID:10935639; ISO from ClinVar PMID:11389161
- Gata4: ISO from ClinVar PMID:25741868
- Gfer: ISO from ClinVar PMID:25741868; ISO from ClinVar PMID:28492532
- Gfm2: ISO from ClinVar PMID:28492532
- Ggps1: ISO from ClinVar PMID:25741868
- Gipc3: ISO from ClinVar; ISO from ClinVar PMID:23510777
- Gjb2: IEP PMID:23827367; ISO from ClinVar PMID:10049954; ISO from CTD PMID:15091236; 2 more
- Gjb3: ISO from CTD PMID:11309368; ISO from ClinVar PMID:11309368
- Gjc3: ISO PMID:16481432
- Gli2: ISO from ClinVar PMID:28492532
- Gpsm2: ISO PMID:20602914; ISO PMID:21348867
- Gsdme (gasdermin E): ISO from ClinVar PMID:25741868; ISO PMID:9771715
- H1f4: ISO from ClinVar PMID:23945933
- Haao: ISO from ClinVar PMID:25741868
- Hars2: ISO from ClinVar PMID:25741868
- Hcn4: ISO from ClinVar PMID:25741868
- Htra1: ISO from ClinVar PMID:25741868
- Huwe1: ISO from ClinVar PMID:25741868
- Ifnar1: ISO from ClinVar PMID:28492532
- Ifng: ISO PMID:15937357; ISO PMID:19684145
- Il2: ISO PMID:9693304
- Ildr1: ISO from ClinVar PMID:21255762
- Impdh2: ISO from ClinVar PMID:25741868
- Irx5: ISO from CTD PMID:22581230
- Itga2: ISO PMID:22948415
- Jag1: ISO from ClinVar PMID:25741868
- Kcnj10: IEP PMID:23827367; ISO from ClinVar PMID:32581362
- Kcnj16: ISO from ClinVar PMID:25741868
- Kcnq1: ISO from ClinVar PMID:1584047
- Kcnq4: ISO PMID:10369879; ISO from ClinVar PMID:25741868
- Kif1a (kinesin family member 1A): ISO from ClinVar PMID:25741868
- Kl: ISO PMID:21167925
- Kmo: ISO from ClinVar PMID:25741868
- Kmt2c: ISO from ClinVar PMID:25741868
- Kmt2d: ISO from ClinVar PMID:16199547
- Lama1: ISO from ClinVar PMID:16199547
- Letm1: ISO from ClinVar PMID:25741868
- Lig3: ISO from ClinVar PMID:25741868
- Lonp1: ISO from ClinVar PMID:25741868
- Loxhd1: ISO from ClinVar PMID:24033266
- Loxl3: ISO from ClinVar PMID:25741868
- Lrp2: ISO from CTD PMID:17632512; ISO from ClinVar PMID:24406863
- Lrp5: ISO from ClinVar PMID:25741868
- Lrpprc (leucine-rich pentatricopeptide repeat containing): ISO from ClinVar PMID:25741868
- Lrsam1: ISO from ClinVar PMID:25741868
- Lztr1: ISO from ClinVar PMID:25741868
- Man2b1: ISO from ClinVar PMID:15035660
- Marveld2: ISO from ClinVar PMID:25741868
- Mbl2: susceptibility, ISO PMID:23246423
- Mbtps2 (membrane-bound transcription factor peptidase, site 2): ISO from ClinVar PMID:25741868
- Mccc2: ISO from ClinVar PMID:25741868
- Mecom: ISO from ClinVar PMID:25741868
- Mitf: ISO from ClinVar PMID:20127975
- Mme: ISO from ClinVar PMID:25741868
- Mpo: ISO from ClinVar PMID:15108282
- Mpz: ISO from ClinVar PMID:12805115
- Mpzl2: ISO from ClinVar PMID:25741868
- Msrb3: ISO from ClinVar PMID:28492532
- mt-Co1: ISO from ClinVar PMID:15647368
- mt-Cytb: ISO from ClinVar PMID:28027978
- Myh14: ISO PMID:15015131; ISO from ClinVar PMID:25741868
- Myh7b: ISO from ClinVar PMID:28492532
- Myh9: ISO from ClinVar PMID:25741868 | disease progression, ISO PMID:26226608
- Myo15a: ISO from ClinVar PMID:12408074; ISO PMID:9603736
- Myo1a: ISO PMID:12736868
- Myo3a: ISO from ClinVar PMID:12032315
- Myo6: ISO PMID:11468689; ISO from ClinVar PMID:25741868
- Myo7a: ISO from ClinVar PMID:15300860; ISO PMID:24194196
- Ncoa3: ISO from ClinVar PMID:30311386
- Ndufaf6: ISO from ClinVar PMID:25741868
- Nefh: ISO from ClinVar PMID:17576681
- Nefl: ISO from ClinVar PMID:12477167
- Ngf (nerve growth factor): ISO PMID:14587217
- Nlrp3: ISO from ClinVar PMID:11687797
- Opa1: ISO from ClinVar PMID:25741868
- Opa3: ISO from ClinVar PMID:25741868
- Otof: ISO from ClinVar PMID:12525542
- Otog: ISO from ClinVar PMID:24033266
- Otogl: ISO from ClinVar PMID:17576681
- Oxr1: ISO from ClinVar; ISO from ClinVar PMID:36130215
- P2rx2: ISO from ClinVar PMID:28492532
- Pax3: ISO from ClinVar PMID:1347148; ISO from ClinVar PMID:20127975
- Pdzd7: ISO from ClinVar PMID:25741868
- Pex6: ISO from ClinVar PMID:15542397
- Phex: ISO PMID:15029877
- Pjvk (pejvakin): ISO from ClinVar PMID:16804542
- Pla2g6: ISO from ClinVar PMID:16783378
- Plec: ISO from ClinVar PMID:25741868
- Plscr4: ISO from ClinVar PMID:25741868
- Pogz: ISO from ClinVar PMID:25741868
- Polg: ISO from ClinVar PMID:11555352
- Pou3f4: ISO from ClinVar PMID:19671658
- Pqbp1: ISO from ClinVar PMID:25741868
- Prdm16: ISO from ClinVar PMID:24033266
- Prkcb: ISO from ClinVar PMID:27329761
- Prps1: ISO from ClinVar PMID:25182139
- Pten: ISO from ClinVar PMID:21194675
- Ptgds: IEP PMID:23827367
- Ptpn11: ISO from ClinVar PMID:11992261
- Ptprq: ISO from ClinVar PMID:25741868
- Pus7: ISO from ClinVar PMID:25741868
- Qrich1: ISO from ClinVar PMID:25741868
- Rab3a: ISO from ClinVar PMID:25741868
- Rbbp5: ISO from ClinVar PMID:25741868
- Rhoa: ISO from ClinVar PMID:25741868
- Rrm2b (ribonucleotide reductase regulatory TP53 inducible subunit M2B): ISO from ClinVar PMID:21951382
- RT1-CE13: ISO PMID:2909230
- RT1-Db1: susceptibility, ISO PMID:8712634
- Rtn4ip1: ISO from ClinVar PMID:25741868
- Ryr3: ISO from ClinVar PMID:28492532
- Sacs: ISO from ClinVar PMID:25741868
- Scn2a (sodium voltage-gated channel alpha subunit 2): ISO from ClinVar PMID:25741868
- Scp2: ISO from ClinVar PMID:25741868
- Sema3d: ISO from ClinVar PMID:27876815
- Septin9: ISO from ClinVar PMID:16186812
- Ski: ISO from ClinVar PMID:28492532
- Slc12a2: IEP PMID:23827367; ISO from ClinVar PMID:25741868
- Slc25a42: ISO from ClinVar PMID:25741868
- Slc26a4: ISO from ClinVar PMID:10190331; ISO from CTD PMID:15279074
- Slc26a5: ISO PMID:19363478
- Slc29a3: ISO from ClinVar PMID:18940313
- Slc2a10: ISO from ClinVar PMID:17935213
- Slc52a2: ISO from ClinVar PMID:25741868
- Slc52a3: ISO from ClinVar PMID:21512156
- Smad3: ISO from ClinVar PMID:25741868
- Smc1a: ISO from ClinVar PMID:20635401
- Smpd4: ISO from ClinVar PMID:25741868
- Snx14: ISO from ClinVar PMID:25439728
- Sod2: IEP PMID:15109710
- Sox9: ISO from ClinVar PMID:25741868
- Spg11: ISO from ClinVar PMID:18079167
- Spns2: ISO from ClinVar PMID:25741868
- Src: treatment, ISO PMID:24472721
- Srrt: ISO from ClinVar PMID:25741868
- Stk11: ISO from ClinVar PMID:25741868
- Stra6: ISO from ClinVar PMID:19839040
- Strc (stereocilin): ISO PMID:11687802; ISO from ClinVar PMID:22147502
- Stx4: ISO from ClinVar PMID:30311386
- Sugct: ISO from ClinVar PMID:18925613
- Tafazzin: ISO from ClinVar PMID:25741868
- Tanc2 (tetratricopeptide repeat, ankyrin repeat and coiled-coil containing 2): ISO from ClinVar PMID:25741868
- Tango2: ISO from ClinVar PMID:25741868
- Tbc1d24: ISO from ClinVar PMID:23526554
- Tbx1: ISO from ClinVar; ISO PMID:32110744
- Tcf19: ISO from ClinVar PMID:25741868
- Tecta: ISO from ClinVar PMID:20947814; ISO PMID:9590290; ISO PMID:9949200
- Tert (telomerase reverse transcriptase): ISO from ClinVar PMID:15814878
- Ticam1: ISO from ClinVar PMID:25741868
- Tlk2: ISO from ClinVar PMID:28492532
- Tmc1: ISO PMID:11850618; ISO from ClinVar PMID:24033266
- Tmco1: ISO from ClinVar PMID:25741868
- Tmie: ISO PMID:12145746; ISO from ClinVar PMID:16389551
- Tmprss3: ISO PMID:11137999; ISO from ClinVar PMID:11424922
- Tnf: ISO PMID:16988499; ISO PMID:19684145; ISO PMID:23165380
- Tnrc6b: ISO from ClinVar PMID:25741868
- Top3a: ISO from ClinVar PMID:25741868
- Triobp: ISO from ClinVar PMID:28492532
- Trnt1: ISO from ClinVar PMID:28492532
- Trpv4: ISO from ClinVar PMID:28492532
- Trrap: ISO from ClinVar PMID:25741868
- Tsc2: ISO from ClinVar PMID:25741868
- Tspear: ISO from ClinVar PMID:25741868
- Ttn: ISO from ClinVar PMID:22335739
- Tubb4b: ISO from ClinVar PMID:25741868
- Twnk: ISO from ClinVar PMID:11431692
- Unc45a: ISO from ClinVar PMID:28492532
- Unc80 (unc-80 subunit of NALCN channel complex): ISO from ClinVar PMID:25741868
- Ush1c: ISO from ClinVar PMID:10973247; ISO PMID:20211154 | susceptibility, ISO PMID:10973247
- Ush1g: ISO from ClinVar PMID:25741868
- Ush2a: ISO from ClinVar PMID:10729113
- Usp31: ISO from ClinVar PMID:25741868
- Utp20: ISO from ClinVar PMID:25741868
- Wdr44: ISO from ClinVar PMID:25741868
- Wdr45: ISO from ClinVar PMID:23176820
- Wfs1: ISO from ClinVar PMID:10521293; ISO PMID:11709537; ISO PMID:12107816; 1 more
- Whrn: ISO PMID:12833159; ISO from ClinVar PMID:21569298
- Zbtb20: ISO from ClinVar PMID:25741868
- Zmynd11 (zinc finger, MYND-type containing 11): ISO from ClinVar PMID:25217958

Genes annotated directly: ISO from ClinVar (43):
- Adprs (ADP-ribosylserine hydrolase)
- Afg2b (AAA ATPase AFG2B)
- Ash1l (ASH1 like histone lysine methyltransferase)
- Atad3a (ATPase family, AAA domain containing 3A)
- Bdp1 (BDP1 general transcription factor IIIB subunit)
- Chmp2b (charged multivesicular body protein 2B)
- Clcn3 (Cl-/H+ antiporter 3)
- Col27a1 (collagen type XXVII alpha 1 chain)
- Crym (crystallin, mu)
- Ddx11 (DEAD/H-box helicase 11)
- Dhx30 (DExH-box helicase 30)
- Dnm1 (dynamin 1)
- Fitm2 (fat storage-inducing transmembrane protein 2)
- Gab1 (GRB2-associated binding protein 1)
- Gabrr2 (gamma-aminobutyric acid type A receptor subunit rho 2)
- Gcc2 (GRIP and coiled-coil domain containing 2)
- Gldc (glycine decarboxylase)
- Grhl2 (grainyhead-like transcription factor 2)
- Grin2d (glutamate ionotropic receptor NMDA type subunit 2D)
- Hnrnpu (heterogeneous nuclear ribonucleoprotein U)
- Hspb1 (heat shock protein family B (small) member 1)
- Igf1r (insulin-like growth factor 1 receptor)
- Kdm5b (lysine demethylase 5B)
- Kif16b (kinesin family member 16B)
- Lmx1a (LIM homeobox transcription factor 1 alpha)
- Med13 (mediator complex subunit 13)
- Myo1f (myosin IF)
- Nfia (nuclear factor I/A)
- Ophn1 (oligophrenin 1)
- Otoa (otoancorin)
- Oxa1l (OXA1L mitochondrial inner membrane insertase)
- Papss1 (3'-phosphoadenosine 5'-phosphosulfate synthase 1)
- Pc (pyruvate carboxylase)
- Phf7 (PHD finger protein 7)
- Pik3ca (phosphatidylinositol-4,5-bisphosphate 3-kinase, catalytic subunit alpha)
- Pls1 (plastin 1)
- Prickle3 (prickle planar cell polarity protein 3)
- Ripor2 (RHO family interacting cell polarization regulator 2)
- Slc17a5 (solute carrier family 17 member 5)
- Syne4 (spectrin repeat containing nuclear envelope family member 4)
- Taf1 (TATA-box binding protein associated factor 1)
- Utrn (utrophin)
- Vps13b (vacuolar protein sorting 13 homolog B)

Genes annotated directly: ISS from MouseDO (4):
- Gas2 (growth arrest-specific 2)
- Slc7a14 (solute carrier family 7, member 14)
- Slc7a8 (solute carrier family 7 member 8)
- Slitrk6 (SLIT and NTRK-like family, member 6)

Shown not to apply (2):
- F2 : no association, ISO PMID:16572609
- F5 : no association, ISO PMID:16572609

Further genes annotated to more specific terms (229):
Abcc1, Actg1l1, Adcy1, Adgrv1, Aifm1, Aqp4, Arc, Arsg, Atp11a, Atp6v1b1, Atp6v1c1, Bcs1l, C20h10orf105, Cabp2, Cacna1a, Calb1, Camk2a, Camk2b, Catsper2, Ccdc40, Ccdc50, Ccl2, Ccr2, Cd151, Cd164,
Cdh1, Cdh2, Cdkn1a, Ceacam16, Cep135, Cep250, Cfi, Cisd2, Clcnkb, Cldn14, Cldn9, Clic5, Clrn1, Clrn2, Cnksr1, Cntn1, Coasy, Coch, Col4a6, Coq8a, Crx, Cryl1, Dact1, Dap3, Dcdc2a,
Dgkq, Diablo, Diaph3, Dlx5, Dmxl2, Dnmt1, Dspp, Dysf, Ecscr, Edn1, Eif4ebp3, Elmod3, Epha10, Eps8l2, Erbb2, Esrp1, Esrrb, Fbn1, Fdxr, Fmn1, Foxa2, Foxc1, Fshr, Gad1, Gap43,
Gatad1, Gja1, Gjb4, Gjb6, Gpn2, Gpr156, Gprasp2, Gpx3, Grap, Greb1l, Grxcr1, Grxcr2, Gsk3b, Gstm1, Gstt1, Hars1, Hdac6, Hgf, Hif1a, Homer2, Hoxa1, Hsd17b4, Hspa1a, Hspa1b, Hspa1l,
Iars2, Icam1, Igf1, Il1r2, Il4r, Il6, Kars1, Kcne1, Kiaa0586, Kif11, Kif5a, Kifbp, Kitlg, Klc4, Lhfpl5, Lhx3, Lmna, Lta, Maf, Manf, Map1b, Mcm2, Met, Mfn2, Minar2,
Mir107, Mir10a, Mir130b, Mir146b, Mir183, Mir186, Mir190b, Mir200c, Mir30d, Mir30e, Mir331, Mir339, Mir381, Mir429, Mir532, Mir96, Mir99b, Mlph, Mmp1, Mmp7, Mrpl49, Mthfr, Mtr, Myo5a, Naa80,
Nars2, Nat2, Nf1, Nmnat1, Nob1, Nos3, Notch3, Nr3c1, Ogg1, Osbpl2, Pcdh15, Pde1c, Pex1, Pex26, Pi4kb, Pitx2, Pkhd1l1, Pmp2, Pmp22, Pnpla8, Pnpt1, Pon2, Pou4f3, Ppip5k2, Proc,
Prom1, Prph2, Psap, Ptger4, Puf60, Rab27a, Rab33a, Rai1, Rdx, Rest, Ror1, RT1-Ba, Ryr1, S1pr2, Sall1, Sdhd, Sell, Sema3e, Serpinb6a, Serpine1, Sirt3, Six1, Slc17a8, Slc19a2, Slc44a4,
Slc4a1, Slc4a11, Slc4a7, Slc9a1, Smpx, Sod1, Sptb, Taok1, Thoc1, Timm8a1, Tjp2, Tmem132e, Tmem43, Tmtc2, Tmtc4, Tnc, Togaram2, Tp63, Tprn, Trio, Trmu, Tubb1, Tyr, Ubr1, Usp48,
Vps33b, Wbp2, Yap1, Zfhx4
